autosomal recessive nonsyndromic deafness 117
Danio rerio, Alliance of Genome Resources disease annotations

An autosomal recessive nonsyndromic deafness characterized by bilateral moderate-to-profound sensorineural deafness with onset in early childhood that has material basis in homozygous mutation in the CLRN2 gene on chromosome 4p15.

Identifier: DOID:0070671
Synonyms: autosomal recessive deafness 117; CLRN2-RELATED CONDITION; DFNB117; HEARING LOSS, AUTOSOMAL RECESSIVE 117
Parent terms: is a autosomal recessive nonsyndromic deafness
Evidence codes: IEA electronic annotation

Associated genes (1):
- clrn2 (clarin 2): implicated via orthology, IEA based on CLRN2 (Hsa)
